Organism: Aspergillus nidulans FGSC A4
Source: Gene Ontology annotations
Aspect: biological process
Evidence codes: IBA biological aspect of ancestor; IDA direct assay; IEA electronic annotation

Genes annotated directly (15):
- agdC (protein agdE): acts upstream of or within, IDA PMID:16844780 | involved in, IDA PMID:16844780
- ANIA_03774 (alpha/beta hydrolase): involved in, IDA PMID:16844780
- bglB: involved in, IDA PMID:16844780; IBA | acts upstream of or within, IDA PMID:16844780
- bglC: involved in, IDA PMID:16844780; IBA | acts upstream of or within, IDA PMID:16844780
- btgC: acts upstream of or within, IDA PMID:16844780 | involved in, IDA PMID:16844780
- cbhA: involved in, IBA; IEA
- cbhB (protein cbhB): involved in, IDA PMID:1684480; IBA; IEA
- cbhC (protein cbhC): acts upstream of or within, IDA PMID:16844780 | involved in, IDA PMID:1684480
- celB: involved in, IDA PMID:16844780; IBA
- eglA: involved in, IDA PMID:16844780; IBA; IEA | acts upstream of or within, IDA PMID:16844780
- eglB: involved in, IDA PMID:16844780; IBA; IEA | acts upstream of or within, IDA PMID:16844780
- eglD (putative endoglucanase): acts upstream of or within, IDA PMID:16844780 | involved in, IDA PMID:16844780
- exgB: involved in, IBA | acts upstream of or within, IDA PMID:16844780
- exgD: involved in, IDA PMID:16844780; IBA | acts upstream of or within, IDA PMID:16844780
- xgeA (putative endoglucanase): involved in, IDA PMID:16844780; IBA | acts upstream of or within, IDA PMID:16844780

Genes annotated directly: involved in, IBA (21):
ANIA_00245, ANIA_01332, ANIA_02217, ANIA_02599, ANIA_03883, ANIA_08068, ANIA_08947, bglA, bglD, bglE, bglF, bglG, bglH, bglI, bglJ, bglK, bglL, bglM, bglN, bglO, exg1

Further genes annotated to more specific terms (14):
ANIA_03369, ANIA_05463, ANIA_10124, atg2, atg3, glpV, hsv2, btgE, ANIA_10060, ANIA_01273, ANIA_10375, ANIA_05808, atg18, atg12

GO term: glucan catabolic process
The chemical reactions and pathways resulting in the breakdown of glucans, polysaccharides consisting only of glucose residues.
Identifier: GO:0009251
Synonyms: glucan breakdown; glucan catabolism; glucan degradation
Parent terms: is a polysaccharide catabolic process; is a glucan metabolic process
Child terms with annotated genes: glycogen catabolic process (8); beta-glucan catabolic process (23)
